Organism: Rattus norvegicus
Source: Alliance of Genome Resources disease annotations
Evidence codes: IEA electronic annotation

Associated genes (1):
- Mrps16 (mitochondrial ribosomal protein S16): implicated via orthology, IEA based on MRPS16 (Hsa)

Disease: combined oxidative phosphorylation deficiency 2
A combined oxidative phosphorylation deficiency that has material basis in homozygous or compound heterozygous mutation in the MRPS16 gene on chromosome 10q22.2.
Identifier: DOID:0111483
Synonyms: agenesis of corpus callosum with dysmorphism and fatal lactic acidosis; COMBINED OXIDATIVE PHOSPHORYLATION DEFECT TYPE 2; COXPD2; MRPS16-RELATED CONDITION
Parent terms: is a autosomal recessive disease; is a combined oxidative phosphorylation deficiency; is a lactic acidosis; is a Agenesis of Corpus Callosum; is a Craniofacial Abnormalities
